Organism: Homo sapiens
Source: Harmonizome dataset Pathway Commons Protein-Protein Interactions
Set type: interacting protein
Association: protein-protein associations from low-throughput or high-throughput protein-protein interaction data
Measurement: association by data aggregation

Genes (1):
FOXA2

Gene list: EN2
engrailed homeobox 2. Homeobox-containing genes are thought to have a role in controlling development. In Drosophila, the 'engrailed' (en) gene plays an important role during development in segmentation, where it is required for the formation of posterior compartments. Different mutations in the mouse homologs, En1 and En2, produced different developmental defects that frequently are lethal. The human engrailed homologs 1 and 2 encode homeodomain-containing proteins and have been implicated in the control of pattern formation during development of the central nervous system. [provided by RefSeq, Jul 2008] (NCBI Entrez Gene Database, 2020)
Link: http://www.ncbi.nlm.nih.gov/gene/2020
